GO term: glycolytic process
Species: Canis lupus familiaris
Database: Gene Ontology annotations
Description: The chemical reactions and pathways resulting in the breakdown of a carbohydrate into pyruvate, with the concomitant production of a small amount of ATP and the reduction of NAD(P) to NAD(P)H. Glycolysis begins with the metabolism of a carbohydrate to generate products that can enter the pathway and ends with the production of pyruvate. Pyruvate may be converted to acetyl-coenzyme A, ethanol, lactate, or other small molecules.
Identifier: GO:0006096
Parent terms: is a pyruvate metabolic process; is a generation of precursor metabolites and energy; is a carbohydrate catabolic process; is a pyridine nucleotide catabolic process; is a ADP catabolic process; is a ATP metabolic process; is a nicotinamide nucleotide metabolic process; part of aerobic respiration
Child terms with annotated genes: glycolytic process through fructose-6-phosphate (10)
Aspect: biological process
Evidence codes: IBA biological aspect of ancestor; IEA electronic annotation; ISS sequence or structural similarity

Genes annotated directly (1):
- UCP2 (uncoupling protein 2): involved in, IEA; ISS

Genes annotated directly: involved in, IBA; IEA (32):
- A0A8I3MEA4
- A0A8I3MN01
- A0A8I3N362
- A0A8I3N5H2
- A0A8I3NBV4
- A0A8I3NQC7
- A0A8I3NSX3
- A0A8I3P2H8
- A0A8I3P3Q2
- A0A8I3P4M1
- A0A8I3P6L0
- A0A8I3P8C1
- A0A8I3PS87
- A0A8I3PZE8
- A0A8I3QBL2
- A0A8I3QPR4
- A0A8I3RTT0
- A0A8I3S0H7
- A0A8I3S9R2
- GAPDH (glyceraldehyde-3-phosphate dehydrogenase)
- GAPDHS (glyceraldehyde-3-phosphate dehydrogenase, spermatogenic)
- HKDC1 (hexokinase domain containing 1)
- LOC100683724 (glyceraldehyde-3-phosphate dehydrogenase-like)
- LOC100688969 (glyceraldehyde-3-phosphate dehydrogenase-like)
- LOC102151775 (glyceraldehyde-3-phosphate dehydrogenase-like)
- LOC102154094 (glyceraldehyde-3-phosphate dehydrogenase-like)
- LOC106558049 (glyceraldehyde-3-phosphate dehydrogenase-like)
- LOC106558132 (glyceraldehyde-3-phosphate dehydrogenase-like)
- LOC106560188 (glyceraldehyde-3-phosphate dehydrogenase-like)
- LOC119877479 (glyceraldehyde-3-phosphate dehydrogenase)
- LOC477441 (glyceraldehyde-3-phosphate dehydrogenase-like)
- LOC481849 (glyceraldehyde-3-phosphate dehydrogenase-like)

Genes annotated directly: involved in, IEA (23):
- A0A8I3ML02
- A0A8I3N486
- A0A8I3N6A4
- A0A8I3P771
- A0A8I3P8S6
- A0A8I3PH64
- A0A8I3Q7R7
- ADPGK (ADP dependent glucokinase)
- ALDOA (aldolase, fructose-bisphosphate A)
- ALDOB (aldolase, fructose-bisphosphate B)
- ALDOC (aldolase, fructose-bisphosphate C)
- BPGM (bisphosphoglycerate mutase)
- ENO1 (enolase 1)
- ENO2 (enolase 2)
- ENO3 (enolase 3)
- GCK (glucokinase)
- GPI (glucose-6-phosphate isomerase)
- PFKL (phosphofructokinase, liver type)
- PFKM (phosphofructokinase, muscle)
- PFKP (phosphofructokinase, platelet)
- PGAM1 (phosphoglycerate mutase 1)
- PGAM2 (phosphoglycerate mutase 2)
- PGK2 (phosphoglycerate kinase 2)

Genes annotated directly: involved in, IEA; IBA (13):
HK3, ENO4, A0A8I3S562, PKLR, HK2, A0A8I3N1E7, PGK1, A0A8I3MNX6, TPI1, A0A8I3RUK5, A0A8I3PHH5, PKM, HK1
